# increased occurrence of cell division

Organism: Drosophila melanogaster
Source: FlyBase phenotype annotations (phenotypic class, or the anatomical structure affected)
Aspect: phenotypic class

A phenotype that is an increased occurrence of cell division (GO:0051301). 'cell division' is defined as 'The process resulting in division and partitioning of components of a cell to form more cells; may or may not be accompanied by the physical separation of a cell into distinct, individually membrane-bounded daughter cells.'.

Genes whose perturbation gives this phenotype (164):
- kis: kis<10D26> (adult stage, recessive, somatic clone) PMID:31112698
- egh: egh<27> (germline clone) PMID:9012507; egh<7> (germline clone) PMID:9012507; egh<25> (germline clone) PMID:9012507; 2 more
- by: by<33c> (larval stage) PMID:37510408
- Cat: Cat<n1> (adult stage) PMID:18284659
- Mmp1: Mmp1<Q112stop> (larval stage, conditional) PMID:18485344
- lsn: lsn<5F3-8> (cell non-autonomous, larval stage) PMID:19132102
- grp: grp<06034> (embryonic stage 4) PMID:30808658
- ebd1: ebd1<240> (cell non-autonomous, somatic clone) PMID:28708826; ebd1<Df5> (cell non-autonomous, somatic clone) PMID:28708826
- flw: flw<FP41> (female, somatic clone) PMID:21490061
- Ret (Ret oncogene): Ret<MEN2B.GMR> (larval stage) PMID:15965261
- brk: brk<M68> (somatic clone, third instar larval stage) PMID:15371310
- SkpA: SkpA<1> (larval stage) PMID:12730292
- tau: tau<P251L> (adult stage, progressive) PMID:38599684
- CSN5: CSN5<L4032> (germline clone, oogenesis) PMID:12737805
- Zfrp8: Zfrp8<SM206> (third instar larval stage) PMID:17522156; Zfrp8<M-1-1> (third instar larval stage) PMID:17522156
- hid: hid<GMR.PG> (larval stage) PMID:16645639
- alpha-Spec: α-Spec<rg41> (oogenesis) PMID:9053311
- unk: unk<ex24> (larval stage, somatic clone) PMID:30650363
- CycE: CycE<hs.Δ195NΔ519C> (third instar larval stage) PMID:11784102; CycE<hs.Δ519C> (third instar larval stage) PMID:11784102; CycE<hs.II> (third instar larval stage) PMID:11784102; 6 more
- Acf: Acf<1> (larval stage) PMID:14752009; Acf<1> (embryonic stage) PMID:14752009
- Myt1: Myt1<1> (recessive, third instar larval stage) PMID:33207203; Myt1<1> (adult stage) PMID:33207203
- ex: ex<MGH1> (larval stage, somatic clone) PMID:17258190; ex<1> PMID:8269855; ex<697> PMID:8269855
- Lam: Lam<14> (pupal stage) PMID:15996653
- so: so<3> (larval stage, somatic clone) PMID:9428512
- Csk: Csk<j1D8> (pupal stage) PMID:15254235; Csk<j1D8> (larval stage) PMID:15254235
- Dronc (Death regulator Nedd2-like caspase): Dronc<I24> (larval stage, somatic clone) PMID:22555454; Dronc<2> (larval stage, somatic clone) PMID:22555454; Dronc<I29> (larval stage, somatic clone) PMID:22555454
- Dredd (Death related ced-3/Nedd2-like caspase): Dredd<B118> (adult stage) PMID:23781070
- Gmd: Gmd<H78> (adult stage, somatic clone) PMID:21965616
- mxc: mxc<1> (third instar larval stage) PMID:37281385; mxc<G43> (larval stage) PMID:12454071; mxc<1> (larval stage) PMID:37626857; 2 more
- ft: ft<8> (somatic clone, third instar larval stage) PMID:16996265; ft<8> (somatic clone, third instar larval stage) PMID:17045801
- trbl: trbl<EP3519> (embryonic stage) PMID:10837248
- Dis3l2: Dis3l2<12> (larval stage) PMID:33370287
- shtd: shtd<1> (larval stage) PMID:17689521
- eya: eya<cli-IID> (larval stage, somatic clone) PMID:9428512
- Uba1: Uba1<D6> (cell non-autonomous, larval stage, somatic clone) PMID:18045837
- nab: nab<G26> (embryonic stage) PMID:18948419; nab<SH143> (embryonic stage) PMID:18948419
- Nct: Nct<agro> (oogenesis, somatic clone) PMID:11782316
- pcm: pcm<14> (third instar larval stage) PMID:25836675
- put: put<135> (somatic clone, spermatogenesis) PMID:9334286
- TSG101 (Tumor susceptibility gene 101): TSG101<2> (cell non-autonomous, larval stage, somatic clone) PMID:16256744
- bi (bifid): bi<omb3-GAL4> (third instar larval stage) PMID:25781970
- RpS3: RpS3<Plac92> (larval stage) PMID:34313318
- Su(H): Su(H)<VP16.UAS> (larval stage) PMID:15809035; Su(H)<del47> (adult stage, female limited, somatic clone) PMID:26887495
- Sulf1: Sulf1<KO.Cherry> (adult stage) PMID:27888216
- Rca1: Rca1<hs.PD> (third instar larval stage) PMID:9000053; Rca1<GMR.PD> (third instar larval stage) PMID:9000053
- heph: heph<EP3574> (larval stage, conditional) PMID:18612247
- CG32814: eggpl<1> (oogenesis) PMID:37603128
- CycA: CycA<hs.PK> (third instar larval stage) PMID:9000053; CycA<S.hs> (embryonic stage) PMID:9210381; CycA<hs.PK> (embryonic stage) PMID:9210381; 1 more
- trx: trx<E2> PMID:33724181
- Usp12-46: Usp12-46<1> (cell non-autonomous, somatic clone) PMID:37798281
- Rnf146: Rnf146<17> (adult stage) PMID:30796047
- NimB5: NimB5<SK1> (third instar larval stage) PMID:32009293
- Burs: Burs<Z5569> (adult stage) PMID:24814146; Burs<Z1091> (adult stage) PMID:24814146
- rk: rk<1> (adult stage) PMID:24814146
- mud: mud<2> (embryonic stage, heat sensitive) PMID:8313986
- brat: brat<2L-150-11> (third instar larval stage) PMID:16564014; brat<11> (larval stage, somatic clone) PMID:16774999; brat<2L-192-9> (somatic clone, third instar larval stage) PMID:16564014; 1 more
- CG6420: Wdr20<33> (cell non-autonomous, somatic clone) PMID:37798281
- mir-31a: mir-31a<KO> (adult stage, somatic clone) PMID:28320737; mir-31a<KO> (adult stage, semidominant, conditional) PMID:41381577
- CG2003 (uncharacterized protein): CG2003<EP3574> (larval stage, conditional) PMID:18612247
- CG17202: Mycbp<null> (oogenesis) PMID:41325460
- btl: btl<λ.hs> (third instar larval stage) PMID:12194851
- bam: bam<Δ86> (germline clone, spermatogenesis) PMID:14653996
- MESR4: MESR4<EP386> (larval stage, conditional) PMID:18612247
- Cdk1: Cdk1<AF.hs> (spermatogenesis) PMID:16107480
- Nazo: Nazo<KO> (adult stage, progressive) PMID:38335241
- cas: cas<20-1> (embryonic stage) PMID:18948419; cas<24> (larval stage) PMID:35112131
- Rel: Rel<E20> (adult stage) PMID:30446385; Rel<E20> (adult stage) PMID:23781070
- Schip1: Schip1<49> (larval stage, somatic clone) PMID:26954546
- kn: kn<col-1> (larval stage) PMID:17361183
- mtd: mtd<EY04695> (adult stage) PMID:23781070
- pum (pumilio): pum<01688> (third instar larval stage) PMID:10471709
- ci: ci<5m.UAS> (oogenesis) PMID:11279500
- hfp: hfp<EP3058> (larval stage) PMID:14993190; hfp<EP3058> (third instar larval stage) PMID:26074141
- lmgA: lmgA<03424> (third instar larval stage) PMID:22417125; lmgA<EY11317> (third instar larval stage) PMID:22417125
- crb: crb<11A22> (larval stage) PMID:20110329
- Axn: Axn<h> (larval stage, somatic clone) PMID:12403704; Axn<S044230> (cell autonomous, somatic clone) PMID:14660542
- hkb: hkb<121> (embryonic stage) PMID:38275142; hkb<351> (embryonic stage) PMID:38275142
- Mcm10: Mcm10<Scim19> (third instar larval stage) PMID:20498296; Mcm10<d08029> (third instar larval stage) PMID:20498296
- Ras85D: Ras85D<V12.ey> (third instar larval stage) PMID:9389658
- hsk: hsk<1> PMID:8913753
- shn: shn<7.1> (somatic clone, spermatogenesis) PMID:9334286; shn<3.3> (somatic clone, spermatogenesis) PMID:9334286
- Tsc1: Tsc1<unspecified> (larval stage, somatic clone) PMID:11348591; Tsc1<Q600X> (larval stage, somatic clone) PMID:11348592; Tsc1<W243X> (larval stage, somatic clone) PMID:11348591
- Pp1-87B: Pp1-87B<87Bg-6> (third instar larval stage) PMID:2170019; Pp1-87B<87Bg-3> (third instar larval stage) PMID:2170019
- bin: bin<R22> (embryonic stage 17) PMID:35390292
- hpo: hpo<MGH3> (somatic clone) PMID:12941274; hpo<MGH1> (somatic clone) PMID:12941274; hpo<BF33> (adult stage, cell non-autonomous, somatic clone) PMID:21078993; 2 more
- Hsp83: Hsp83<6-55> (pupal stage, somatic clone) PMID:24086162; Hsp83<6-55> (somatic clone, third instar larval stage) PMID:24086162
- dap: dap<4> (larval stage) PMID:10660675; dap<04454> (embryonic stage) PMID:28392108; dap<4> (embryonic stage) PMID:8980229
- scrib: scrib<1> (larval stage, somatic clone) PMID:14592975; scrib<1> (adult stage, somatic clone) PMID:20432470
- ttk: ttk<1e11> (embryonic stage) PMID:11641231
- arr: arr<2> (cell non-autonomous, somatic clone) PMID:37798281
- PGRP-SD: PGRP-SD<sk1> (adult stage) PMID:30446385
- how: how<stru-3R-3> (embryonic stage) PMID:15723789
- Sox15: Sox15<KG09145> (third instar larval stage) PMID:19176582
- hop: hop<T42>; hop<T42> PMID:9032284; hop<Tum> PMID:9032284; 2 more
- sav (salvador): sav<shrp-1> (adult stage, cell autonomous, somatic clone) PMID:12421711; sav<3> (adult stage, somatic clone) PMID:20432470
- Pc: Pc<3> (embryonic stage) PMID:9651493
- fu (fused): fu<52> (oogenesis) PMID:12163413
- ptc: ptc<37> (larval stage) PMID:14704176; ptc<16> (cell autonomous, oogenesis, somatic clone) PMID:11463375; ptc<13> (larval stage) PMID:14704176; 2 more
- l(3)mbn: l(3)mbn<1>
- cos: cos<1> (oogenesis, somatic clone) PMID:10769240; cos<H29> (larval stage, somatic clone) PMID:22677792
- Snx16: Snx16<Δ2> (adult stage, recessive) PMID:31006650
- mth: mth<1> (progressive, spermatogenesis) PMID:16800845
- mei-P26: mei-P26<mfs1> (adult stage, male) PMID:23122292
- tws (twins): tws<aar-1> (larval stage) PMID:8505381
- Nos: Nos<4.GMR.Tag:FLAG> (larval stage) PMID:15256486
- lace: lace<2> (larval stage, somatic clone) PMID:24244188
- spen: spen<5> (adult stage, somatic clone) PMID:30452449
- boi: boi<d04197> (adult stage, female) PMID:21098113; boi<e01708> (adult stage, female) PMID:21098113
- Abd-B: Abd-B<D18> (embryonic stage) PMID:28392108
- mnb: mnb<2> (third instar larval stage) PMID:27510975; mnb<e02428> (third instar larval stage) PMID:27510975; mnb<1> (third instar larval stage) PMID:27510975
- Diedel: Diedel<Δ1> (adult stage) PMID:35522719
- N: N<55e11> (oogenesis, somatic clone) PMID:11390359; N<l1N-ts1> (third instar larval stage, temperature conditional) PMID:21795284; N<l1N-ts1> (oogenesis) PMID:11034906; 1 more
- whd: whd<1> (larval stage) PMID:32530419
- key: key<1> (adult stage) PMID:23781070
- stwl (stonewall): stwl<hs.PC> (larval stage) PMID:16456582
- Rbf: Rbf<14> (oogenesis) PMID:11231579; Rbf<120a> (oogenesis) PMID:11231579; Rbf<120a> (larval stage, somatic clone) PMID:20808898; 1 more
- CG9062: Uaf1<4> (cell non-autonomous, somatic clone) PMID:37798281
- EP1388: EP1388<EP1388> (spermatogenesis) PMID:15238523
- Strip (Striatin interacting protein): Strip<jam> (third instar larval stage) PMID:31164352
- DCP2: DCP2<tb> (third instar larval stage) PMID:32591349
- Gyc88E: Gyc88E<V474M> (larval stage) PMID:39185012
- smo: smo<unspecified> (oogenesis, somatic clone) PMID:11279500
- nerfin-1 (nervous fingers 1): nerfin-1<159> (larval stage, somatic clone) PMID:28242614
- bbg: bbg<B211> PMID:23378635; bbg<B211> (adult stage) PMID:23378635
- Chpf: Chpf<424> (adult stage) PMID:40343906
- Vps25: Vps25<N55> (cell non-autonomous, third instar larval stage) PMID:23406899; Vps25<A3> (cell non-autonomous, larval stage, somatic clone) PMID:16256743; Vps25<N55> (cell non-autonomous, larval stage, somatic clone) PMID:16611691; 1 more
- l(2)gl: l(2)gl<4> (oogenesis, somatic clone) PMID:11731454; l(2)gl<4> (oogenesis) PMID:37953688; l(2)gl<4> (larval stage)
- DCTN1-p150: DCTN1-p150<t.hs> (third instar larval stage) PMID:9108366
- Antp: Antp<25> (embryonic stage) PMID:9651493
- Apc: Apc<Q8> (adult stage, somatic clone) PMID:24788409
- Cbl: Cbl<KG03080> (third instar larval stage) PMID:28993397
- aurA: aurA<unspecified> (larval stage) PMID:17182870
- ebi: ebi<unspecified> (embryonic stage) PMID:11032805
- gig: gig<192> (larval stage, somatic clone) PMID:11348591
- geminin (geminin): geminin<k03202b> (embryonic stage) PMID:11641279
- Chsy: Chsy<2> (adult stage) PMID:40343906
- E(spl)m7-HLH: E(spl)m7-HLH<EP3587> (larval stage, conditional) PMID:18612247
- pros: pros<17> (larval stage, somatic clone) PMID:21552484
- CtBP: CtBP<87De-10> (somatic clone, third instar larval stage) PMID:20730908
- Rox8: Rox8<KO> PMID:33203680
- Pka-C1: Pka-C1<H2> (oogenesis, somatic clone) PMID:10769240
- polo: polo<S132408> (third instar larval stage) PMID:17805297; polo<S025604> (recessive, third instar larval stage) PMID:31085682
- upd1: upd1<GMR.PB> (larval stage) PMID:14668372
- neb: neb<24-O> (larval stage) PMID:9230081
- kibra: kibra<Δ32> (larval stage, somatic clone) PMID:20159599
- heca: heca<del> (larval stage, somatic clone, nutrition conditional) PMID:30650363
- asp: asp<1> (larval stage) PMID:9648737; asp<1> (larval stage) PMID:17895365; asp<L1> (embryonic stage) PMID:2283359; 3 more
- ana: ana<8> (third instar larval stage) PMID:7743929; ana<9> (larval stage) PMID:9240375
- ss: ss<aSc> PMID:9449463
- LUBEL: LUBEL<MB00197> (adult stage, conditional) PMID:30026495
- kuz: kuz<e29-4> (larval stage) PMID:35112131
- abd-A: abd-A<MX1> (embryonic stage) PMID:28392108; abd-A<unspecified> (embryonic stage) PMID:9651493
- stg: stg<hs.PE3> (pupal stage) PMID:8876197; stg<twi.PS> (embryonic stage) PMID:10837248; stg<hs.PE3> (embryonic stage) PMID:2199063; 1 more
- shrb (shrub): shrb<G5> (cell non-autonomous, third instar larval stage) PMID:23406899
- Sox21a: Sox21a<JC1> (adult stage) PMID:27187149
- baz (bazooka): baz<4> (oogenesis) PMID:37953688
- hh: hh<hs.PI> (oogenesis) PMID:8898240; hh<hs.PI> (oogenesis) PMID:11688569
- fzr: fzr<ie28> (embryonic stage) PMID:12194827; fzr<ie28> (dorsal closure stage, recessive) PMID:29898917
- wts: wts<e26-1> PMID:9988268; wts<P7> (embryonic stage, somatic clone) PMID:7698644; wts<P16> (embryonic stage, somatic clone) PMID:7698644; 45 more
- ACC: Acc<1> (larval stage, somatic clone) PMID:24244188
- ago: ago<3> (somatic clone) PMID:11565033; ago<4> (somatic clone) PMID:11565033; ago<1> (somatic clone) PMID:11565033; 3 more
- Wee1: Wee1<ES1> (adult stage) PMID:33207203; Wee1<ES1> (embryonic stage, maternal effect) PMID:15589158
- SH3PX1: SH3PX1<d1> (adult stage, recessive) PMID:31006650
- CG14545: bbn<null> (oogenesis) PMID:41325460

Identifier: FBcv:0006005
Parent terms: is a phenotype
